Organism: Mus musculus
Source: Gene Ontology annotations
Aspect: biological process
Evidence codes: IEA electronic annotation; ISO sequence orthology; NAS non-traceable author statement

Genes annotated directly (3):
- Adra2a (adrenergic receptor, alpha 2a): involved in, IEA; ISO
- Plcb1 (phospholipase C, beta 1): involved in, NAS PMID:15864321
- Adra1a (adrenergic receptor, alpha 1a): involved in, ISO

GO term: phospholipase C-activating adrenergic receptor signaling pathway
A phospholipase C-activating receptor G protein-coupled receptor signaling pathway initiated by ligand binding to an adrenergic receptor on the surface of a target cell, and ending with the regulation of a downstream cellular process, e.g. transcription.
Identifier: GO:0071882
Parent terms: is a phospholipase C-activating G protein-coupled receptor signaling pathway; is a adrenergic receptor signaling pathway
